Organism: Homo sapiens
Source: miEAA, GO Annotations indirect mature

microRNAs (91):
hsa-miR-6127, hsa-miR-1277-5p, hsa-miR-30c-5p, hsa-miR-6883-5p, hsa-miR-4510, hsa-miR-3119, hsa-miR-500b-3p, hsa-miR-4755-5p, hsa-miR-222-3p, hsa-miR-6133, hsa-miR-10b-3p, hsa-miR-134-3p, hsa-miR-4787-3p, hsa-miR-6785-5p, hsa-miR-519d-3p, hsa-miR-6130, hsa-miR-766-5p, hsa-miR-6876-5p, hsa-miR-106a-5p, hsa-miR-1236-3p, hsa-miR-21-5p, hsa-miR-125b-5p, hsa-miR-142-5p, hsa-miR-19a-3p, hsa-miR-26b-5p,
hsa-miR-20a-5p, hsa-miR-31-5p, hsa-miR-1255b-5p, hsa-miR-7111-5p, hsa-miR-4659b-3p, hsa-miR-19b-3p, hsa-miR-4728-5p, hsa-miR-335-5p, hsa-miR-526b-3p, hsa-miR-595, hsa-miR-6849-5p, hsa-miR-3682-3p, hsa-miR-627-3p, hsa-let-7e-5p, hsa-miR-92a-3p, hsa-miR-7114-5p, hsa-miR-3691-5p, hsa-miR-4753-3p, hsa-miR-26a-5p, hsa-miR-615-3p, hsa-miR-6797-5p, hsa-miR-3173-3p, hsa-miR-4277, hsa-miR-17-5p, hsa-miR-584-3p,
hsa-miR-3681-5p, hsa-miR-4474-3p, hsa-miR-5006-3p, hsa-miR-4796-3p, hsa-miR-20b-5p, hsa-miR-149-3p, hsa-miR-223-3p, hsa-miR-5580-3p, hsa-miR-6891-5p, hsa-miR-93-5p, hsa-miR-132-3p, hsa-miR-3609, hsa-miR-106b-5p, hsa-miR-190a-3p, hsa-miR-34a-5p, hsa-let-7b-5p, hsa-miR-4446-5p, hsa-miR-214-3p, hsa-miR-548ah-5p, hsa-miR-7113-3p, hsa-miR-6875-3p, hsa-miR-6809-3p, hsa-miR-4722-3p, hsa-miR-1255a, hsa-miR-4476,
hsa-miR-96-5p, hsa-miR-320a-3p, hsa-miR-218-5p, hsa-miR-4715-3p, hsa-miR-6727-3p, hsa-miR-5011-5p, hsa-miR-100-5p, hsa-miR-1249-5p, hsa-miR-6129, hsa-miR-4779, hsa-miR-4533, hsa-miR-4659a-3p, hsa-miR-6744-5p, hsa-miR-6515-3p, hsa-miR-5590-3p, hsa-miR-4738-3p

microRNA set: regulation of RNA metabolic process (GO:0051252)
